Gene set: BL4381 (NASP)
Species: Homo sapiens
Database: Harmonizome dataset NURSA Protein Complexes
Set type: protein complex
Association: protein-protein complex associations by identification of protein in complex recovered using IP-MS
Measurement: protein complex by immuno-precipitation followed by mass spectrometry

Genes (163):
ACTB ACTC1 ACTL6A AIP ALYREF ANXA2 ASF1B BAZ1B C4B CAD CARD10 CCT7 CCT8 CDC5L CKAP5 CLASP1 CLTCL1 CREBBP CSTA DCD DDB1 DDX17 DDX19A DDX21 DDX39A
DDX3X DDX3Y DDX46 DDX5 DDX52 DHX15 DHX9 DKC1 DMAP1 DNAJC9 DNM2 DSP EBNA1BP2 EEF1A1 EEF1A2 EIF2S1 EIF4A2 EIF4A3 ELAC2 ELOA EP300 EXOSC10 EXOSC8 GATAD2A GATAD2B
GTF2I H1-1 H2AC8 H2BC10 HNRNPA1 HNRNPAB HNRNPF HNRNPK HNRNPM HNRNPR HNRNPU HRNR HSP90AA1 HSP90AB1 HSP90B1 HSPA1B HSPA5 HSPA6 HSPA8 HSPB1 ILF2 IQGAP1 KIF23 KPNA6 LAS1L
LMNA LMO7 LYAR MAP2K1 MATR3 MKI67 MSH6 NASP NDRG1 NHP2 NOP56 NOP58 NPM1 NT5C3A NUCLEOLIN NUMA1 OGFR OXSR1 PARP1 PCBP1 PCBP2 PCMTD1 POLDIP3 POLR1A PPP1R12A
PSMC6 PUF60 PUM1 PWP2 RACGAP1 RAVER1 RBM14 RBM15 RBM25 RBM39 RCN1 RFC1 RFC2 RFC3 RFC4 RIF1 RPL18 RPL19 RPL21 RPL28 RPL7 RPL7A RPL8 RPL9 RPLP0
RPLP1 RPLP2 RPS14 RPS27A RPS4X RPS7 RPS8 RUVBL1 RUVBL2 S100A7 SCAF8 SEPHS1 SETD2 SFPQ SHTN1 SMARCC2 SRP14 TARDBP TBL3 TERF2 TERF2IP TMPO TOP1 TOP2A TOP2B
TPR TRIM21 TRIM28 TRIP13 TUBA1B TUBA3E TUBB TUBB4B U2AF2 VIM WDR36 WDR5 WDR91
